# Echs1

Organism: Mus musculus
Source: miEAA, NPInter mature

microRNAs (2):
mmu-miR-127-3p mmu-miR-18a-3p
